RNA-binding protein and cell line: PCBP2 HepG2
Species: Homo sapiens
Database: ENCODE eCLIP, as collected in the RBP Gene Set Collection v1.0
Content: genes whose RNA carries reproducible eCLIP peaks of the protein in the named cell line

Bound RNAs (3345):
TATDN1, TUT4, UBXN11, TNPO2, ISG20L2, ZNF76, RFX3-DT, MRTFA, QRICH2, MACROD1, RAB6A, GRIPAP1, HIPK3, ZC3HAV1, C2, TMEM276-ZFTRAF1, PPP5C, ARHGAP1, MGME1, DICER1, MSH5-SAPCD1, HDGF, MED12, ADAM17, SYMPK,
WDFY2, MLF2, KIFC2, CRAT, EPHX1, SYNGAP1, ARPC2, IRF2BPL, ZNF189, VMP1, BUB1, PPP1R8, ADCY9, CNTNAP3P2, TM9SF2, HM13, CHKB-CPT1B, CREB3L2, S100A11, CEP83, ZFTRAF1, FLNA, ENO1, YJEFN3, ZSCAN16,
TSG101, CLSTN1, TRIP10, SMUG1, NFIA, SLC16A1-AS1, SPRING1, ATRN, POM121, GABPB1, BRD4, MIR194-2HG, KMT5C, TMEM120A, PFN1, PFDN6, CYP2W1, LDHA, PCDHGA8, ARHGEF16, ABHD12, WWP2, WDR45B, YIPF3, GPHN,
CNPY3, ARHGAP12, FAM120C, UBE2H, NPIPB5, ATP2A2, CCNK, MINK1, PDLIM5, SEC13, RBMS2P1, ZMIZ1, FAM184A, DEPDC5, GPC3, ZFHX3, RASSF3, GREB1, PROX1, PKD1P5, DDB2, BUD23, NCAPG2, MLH1, SUN1,
HACL2, MAPK1, POLD1, C3, SLC29A1, EED, TAP2, LINC01572, HNRNPA1, BMP4, WASHC4, MRPL21, ABAT, ST7, NCOA5, HNF1A, TSPAN14, FMNL2, TAOK3, PEX19, MYH14, SEMA6B, CAPNS1, SETD1B, DENND5A,
TMEM11-DT, LTBP3, XYLB, IGF2, SRCAP, RPL37A, DDX1, NUCKS1, MYADM, OXA1L, APLP1, DEDD2, CTSD, OPA3, SMPD4BP, TK1, ARHGAP5, NGEF, TPST2, SH3BP2, NPTXR, COX19, LINC01342, MIR29B2CHG, IRS1,
XRN1, CLASP1, EML2, CHST7, CTDSP1, CPEB3, SLC41A1, ZCCHC7, BACC1, KIAA0319L, OPN3, PANK2, ACLY, PHF12, CDK3, DPY19L1, TRAF3IP2-AS1, ZNF195, ARAP1, NEDD9, DCAF7, NPIPP1, ZNF721, PRR12, ACTR3,
LIX1L, GOLM2, EVA1A, CORO7-PAM16, RAPGEF5, ABCC6, JUP, RAD23B, SHC2, ERCC8, FAM117B, RNASET2, GIGYF2, IWS1, TMEM181, IGHMBP2, NSRP1, DAGLA, PC, SH3PXD2B, AP3D1, RBMX, HNRNPF, DUS3L, APLP2,
TIAL1, PDCD6-AHRR, ATP6V1G2-DDX39B, PDE4D, TTYH3, AP1G2, FARSA, FARS2, ZSCAN5A, AUP1, LY6G5B, ST6GAL1, SEC24D, TPCN1, RTF1, TNK2, ELP4, FANCC, SERINC5, DDX10, DHRSX, RIN2, CCDC144NL-AS1, ZNF710, KRI1,
LAMP1, PTMS, NELFA, DAB2IP, PDZD8, ERAL1, AKT1S1, HNRNPA2B1, EIF2AK2, SNRPG, RAB2B, PCDHGB6, RPAP1, USP32, HNF4A, MID1IP1, RSF1, TOR4A, STAT3, CDC42SE1, HAUS4, KMT2A, FRS2, VSNL1, ZBTB7A,
RBM14-RBM4, PRKCA, LRRC61, TNS3, NELFB, CENPB, ERF, PDPR2P, PAPSS1, CERS4, RRM2, JUND, GAK, BTRC, MLLT1, POLR2H, RGS12, KLHDC10, CORO1C, MMP25-AS1, SLC38A9, PRH1, TSPAN3, UBE2Z, TTLL3,
F7, MAN2A1, BIN3, SMG1, LCN12, FUCA2, PTP4A2, PCDHGA11, PEG10, PIEZO1, DPH1, PGRMC2, ALG14, SNX24, RAF1, MITD1, FERMT2, USP10, AP1M2, FRAS1, NCOA7, HIBCH, SPRYD3, LDLRAD4, SLC38A12,
RBM12, MBNL3, KDM5A, SYPL1, CRTC2, MSH5, TPM3, CHMP5, TMEM198, ERICH1, SMOX, WFIKKN1, KMT2D, PCMTD2, PHPT1, AFG2A, RP9P, INTS2, HMBOX1, MAGED1, APOC4-APOC2, ZNF692, WWC2, TNFRSF21, BZW1,
PKM, SF3B4, BIRC6, SLC6A11, PABPN1, GOLGA3, ATP1A1, SPRY4, COBL, TIMM9, PCDHGA7, RNF38, TAB2, TRIM29, NDUFA3, SUFU, RAP1GAP2, L3HYPDH, NFS1, DIP2B, ENTR1, PATZ1, MICU1, MXRA7, FDXR,
GRB10, UHMK1, KIZ, MALRD1, ITPR3, GPX2, P4HA2, SMG7, UBN2, REPS1, PHLDB1, TEN1-CDK3, EYA3, PPP1R15A, EIF4E, XRCC6, CAMK2G, TMEM18, GSPT1, SHPK, SLC5A9, RNF208, RFX3, CEP170B, ACSF2,
BRD3, SMARCB1, NF1, KDM4C, DDX17, UVRAG, AKIRIN2, HNRNPR, DUSP7, MSMO1, NDUFB8, AIG1, RAPGEF6, KDM3B, BDH1, SPECC1L, FST, CSTPP1, AFP, MIR647, CUL7, RNF167, C1QBP, ZNF777, RAPGEF2,
MARK2, ZNF358, CRTAP, CHFR, SPG7, MTOR, ATP5F1B, SAR1A, PAM16, METTL17, CASP8, SLC20A2, ENTREP3, PCBP2, TFR2, MSL1, XRCC1, FBXO17, KIF3B, RAB5B, NUDT3, EIF4G2, PDCD6, RCL1, LSM14B,
LYPLA1, TMEM198B, TMX1, FREM1, EIF2B5, RFX7, PCSK1N, UPF1, GPR137, ZNFX1, CLCN3, IMPA2, ZNF781, NFKBIA, SNX13, VTI1A, SGMS1, PLXND1, CAP1, RNF44, SIN3A, ZBTB41, EPC2, EGLN2, PRKRIP1,
ZNF574, NDUFAF6, MDK, PKD1P6, GTF3C3, REPIN1, EEPD1, MAPKAPK5, MTRR, ZNF512B, RCOR3, ZFAND5, TKFC, CHERP, PIP4K2C, APOOL, ADGRG3, SLC7A1, CLASRP, PCDHGA10, FAM53B, OXER1, THOC2, WNK2, PACSIN2,
ABCC2, COPB1, UBE2G1, HAMP, ZDHHC2, SURF4, FIGN, BBS5, PHF1, SETDB1, FEZ2, DLGAP4-AS1, RASL10B, ADCK2, PAH, TACC2, PPHLN1, CD276, RTN4, ATP6V0E2, MPHOSPH10, PACS1, SMO, TRIR, ARHGAP27,
SORBS1, ST7-OT4, SMAD2, URM1, NPIPB3, RALBP1, ALG13, RBPMS, MAD1L1, NHSL1, THRAP3, DNAJC5, ELF2, ATP6V0C, RNF216P1, ADD1, CRY2, SKA2, ERBB2, THRA, LATS1, DCAF17, GPC6, PCSK6, YTHDC2,
RAB7A, FANCA, PCDHGB2, APOH, PIKFYVE, RAI1, LAD1, DHX16, SELENON, EIF4G1, FBXO7, FKBP1A, KDM5B, NAA15, FARSB, MARCHF6, TRIB1, ASB16-AS1, NDUFB10, ST3GAL3, PDPR, NR5A1, USP5, PCK2, TMEM245,
TTC21B, AHDC1, FZD5, UCKL1, TBC1D10B, ARHGDIA, PCIF1, PSME4, ELOVL5, ALG3, ITIH2, ARPC4-TTLL3, RPS21, RIPOR1, CNP, GPR162, RHOF, BLOC1S1, SRPK2, PLA2G2A, TOX3, DISC1FP1, ZNF219, NRM, ARPIN,
RAB3A, ZDHHC14, YWHAZ, PRKCSH, COL27A1, SSBP4, PCDHGA4, PRODH2, VPS13D, DST, UBE2E3, CPS1, REEP4, SPNS1, DNAAF5, AGRN, RPS6KB1, HYOU1, UBA1, TIMP3, HNRNPUL2, TCF20, FOXRED1, CCDC97, ATXN2,
PCDHGA1, SH2B1, MAP2K5, SORBS2, EXTL3, SBF2, KCTD13, ADK, SAE1, PTP4A1, QTMAN, AGPAT3, RAB15, NINJ1, ZNF767P, MYO1E, SUCLA2, PER2, TGIF2, CCDC6, SOX9, TAOK1, PBX2, ASPH, DERL1,
ATP5MC1, MKNK2, CHCHD3, GMDS-DT, SF3B3, ACTB, MESD, PHC2, PRDM11, DGKK, NEU4, RPS10-NUDT3, CTSB, ATG16L2, AEBP2, PDLIM7, TNFRSF1A, PTK2, HMGXB4, STARD7, IGF2BP2, ACVR2B, PRIM2, SLC9D1, ZNF703,
POLR2E, ORC4, SSH2, ELL, IGDCC3, PSD4, UBE2E1, HS3ST5, RABGAP1, DLC1, PCDHGC4, PA2G4, OGT, AAAS, STK25, CPNE1, C1RL, EXOC7, BANP, HSPG2, CLCN7, ABCC3, NCKAP1, MAST2, ADAM10,
TLE5, RAP2C, PSMD1, GDI1, NAPA, TMUB2, IST1, GHDC, SYNE3, RUNX1, CCDC186, NPTN, IP6K2, GNG7, ILF3, EWSR1, USP34, PKD1P3, UBE2K, PDGFC, TSC2, BLTP3A, ASCC1, CLPP, PDLIM2,
EHBP1, SPECC1L-ADORA2A, HNRNPUL1, EXOC3L4, TFPI, UQCC1, POU2F1, PGAP1, STAG1, JMJD1C, APAF1, WFS1, PCCA, SEH1L, RABGAP1L, SLC17A9, CERCAM, CMTM8, PLD1, CELF1, GALM, MIR4713HG, DDX42, COMMD5, PIK3CB,
MAP4K3-DT, PRPF40A, BMPR2, PSME3, PROCA1, DEF6, YWHAE, ZNF638, EIF4EBP1, RNF185, PDXP, ANO7, DCTN1, SMC1A, NEMP1, SERINC3, DLGAP4, ZFP36L1, UBALD1, NOL10, RNF5, FBXL18, PPP1R10, LEMD2, TOP3B,
LMBR1, RAB4A, SLC25A26, ICAM1, NT5DC2, TMEM63B, SULF2, TMC6, HCFC1, CASC19, TRAF2, TEAD1, ZNF775, NAV2, MED15, ABCF1, CRYL1, MBNL1, CRIM1, FANCM, BORCS8-MEF2B, HIPK1, FAM162A, PSMD4, RTKN,
PAQR4, KMT2B, PLCXD2, PKD1P2, MEX3A, PVT1, SPPL2A, PKD1, ZC3H11A, SPTAN1, WWTR1, FOCAD, RANBP1, FKBP10, CLPTM1, ECHS1, SCARNA17, PINK1-AS, EPB41L1, STXBP1, ERGIC3, PNPO, FNDC3B, EEFSEC, TMEM143,
SC5D, METTL8, RAB11FIP3, LGALS3BP, ZBED5, F5, COMT, SND1, CHST3, TAGLN, NRIP1, RFWD3, CEMIP2, DGAT1, AGAP3, ZBED4, PEX14, TRAPPC1, ILRUN, FASN, CNOT1, SERPINA5, SEC16B, AP2B1, AAMP,
GSKIP, CDK6, MIRLET7A1HG, VPS13B, CCNT2, PCDHGB1, CDK18, TMEM214, PASK, PES1, FNIP1, ACTMAP, GRB7, METTL21A, MAGI3, ANKRD40, SON, GLB1, PAK2, KLF13, IRF2BP1, MOSPD3, GSTA4, HELZ, PPP1CB,
CPN2, GANAB, PITPNM2, BTBD2, ARPC4, STYXL1, MCM9, FRMD3, CHRNB1, SLC35H1, AIMP2, DOCK1, SDK1, ANXA6, PLPP1, HUWE1, NCSTN, TMEM135, PAICS, INTS6, SUMF2, SPATA20, CHPF, NHSL3, RAVER1,
ROMO1, TGFBR3, KRIT1, AP2A2, TPM1, GORASP2, RAB11B, ATG4B, NR1H4, PCGF2, SEMA3B, AGO2, TCF7, SH3D19, EGR1, MBNL2, ANKHD1-EIF4EBP3, CXXC5, ZNF708, TNXB, RREB1, SCAMP5, PIK3R2, PRIMA1, PRR4,
ADGRG6, POLA1, CBX4, TAF15, FKBP1B, CCNY, PDE12, GFOD1, DDX24, COL18A1, SLC22A3, PGAP6, GTPBP2, ZNF875, P4HB, USP13, BAZ2A, RERE, CANX, BCL6, ENTPD7, MCTS2, POLE3, MISO1, LASP1,
ARHGEF18, TRAK2, DAG1, MAP4, MKLN1, SFT2D2, IRF2, SNX6, RBFOX2, RBPJ, ERGIC1, DHCR24, SARS2, STIP1, ASXL1, ABCG5, CLASP2, ZNF646, CMPK1, PPP2R5E, IPO9, TENT4B, FUS, PRKAR1A, LINC-PINT,
ZFP91, ABHD4, PPIH, ABTB3, HNF4G, ABCC10, TBC1D13, MEF2B, AFDN-DT, SLMAP, NBPF1, ARID1B, VRK1, PRKCZ, BSG, ZBTB4, BTAF1, PPP2CB, TP53BP2, ABTB2, GBE1, RPIA, RRBP1, IGF2BP1, MLXIPL,
NFIX, TGFBRAP1, STK38, ATP2B4, LEMD1, CHAMP1, CHRD, DSTYK, NME4, BBX, SLC39A14, DEPDC1B, FCGRT, APH1A, TMPPE, SRM, CHN2, DCAF1, SH3TC1, RELN, MEA1, TSLIG3A, SUCLG2, MSI2, ZRANB3,
SNAI3-AS1, MLYCD, SPARC, STAMBP, STARD4, FCHSD2, TAOK2, FAM234B, SNX17, LMAN1, SIPA1L3, SMPD4, PIPOX, REEP6, STIM2, ST3GAL2, GSR, PPP1R13B, SLC66A2, FGFR4, AMPD2, FGFR1, ENTPD5, PDE8A, MXRA8,
GNAQ, ATN1, ZBTB20, ARIH1, DPH7, ARRB1, RPS6KB2, CARMIL1, PNRC1, SLC35C1, SUPT5H, PRIMPOL, ETFB, RYBP, PCF11, WASF2, SLC12A7, NUDT4, EPN1, ASS1, NPHP4, MVB12B, LAMB2, MSANTD2, RBAK-RBAKDN,
TRIM25, CHD9, C6orf136, IER3, WASH8P, DLG4, CDK2AP2, DAXX, HS1BP3, MED16, KIAA2013, PKN1, IPO7, AHSA2P, CTDNEP1, CTNNBIP1, TMEM184B, WNK4, KMT2E-AS1, IGF1R, CUL5, SOS1, GRAMD1A, AACS, STRN,
CLIC1, LARS2, GGA3, DENND5B, GPBP1, EML6, PCDHGB3, PLXNA3, PPP3CC, LIFR, JPT1, APOC3, L3MBTL1, GRIN2D, C2orf72, UBXN7, POLR1G, SFXN2, SDC2, SLC25A28, EML4, SRPRA, XPO7, GABPB1-IT1, URI1,
TNRC18, ZMYM4, MTMR12, GPR75, WDR70, ACSF3, NES, ROCK2, CST3, SLC4A2, TAF1D, TNFRSF10B, NFIC, C17orf75, IDS, ASAP2, FYN, ADRM1, SAMD4B, UBAC2, PXDC1, PHETA1, SLC39A13, APOB, PTPRG,
OSBPL3, PAPOLA, SLC7A2, RAD54L, LRCH1, PHLDB2, ZNF503, COP1, DAD1, EIF4A1, ELOVL2, EDC3, ANXA5, SLC12A4, ATF7, MBD6, PHIP, EVL, CALU, AKAP1, PRDX3, SEC16A, PON2, SPIRE2, BAX,
SLC25A13, SEC63, CLDN6, SLC25A43, VAX2, JAK1, FBXO31, TBC1D5, SLC25A16, HMGA1, ARL6IP6, THOC5, TAF10, CTNNA1, SMURF1, GTPBP1, CCDC9, SHLD1, BLACAT1, MRPL38, TLN1, CEP350, LIN54, RTN3, RHOBTB1,
GLYR1, ENO2, SKI, TMUB1, TYK2, LENG8, ARHGEF40, RETREG2, ZFYVE9, SLC38A4-AS1, CDC16, TSFM, BAIAP2L1, ODR4, ABHD14A-ACY1, STK11, ARHGAP19-SLIT1, HEPACAM, SIGMAR1, AATF, GRWD1, MIR222HG, RTEL1-TNFRSF6B, PIGT, DDX18,
CALD1, PHLDB3, STRN3, ATG16L1, COQ8A, ATXN10, LNPEP, PAN2, ITPR2, NSD2, AKAP17A, FBRS, UBE2A, ZNF627, BICRAL, PCDHGA9, RBP4, RTEL1, RBCK1, STXBP5, EP400P1, ESYT1, CEP72, RNASEK-C17orf49, CSRP1,
LPGAT1, BPIFB2, SEZ6L2, MIB1, NUP214, RNF31, AMFR, PEDS1-UBE2V1, NPLOC4, EPHA2, PKNOX1, STX16-NPEPL1, FAF1, RELA, UBE2V1, FNDC3A, ZNF236-DT, SMARCC1, NIN, KRT8, SCFD1, TUBB, MLLT6, FAM20C, ZFHX2-AS1,
SS18L1, STRN4, GNAS, PAQR8, CIDEB, SAMD1, TTC27, ARFGEF2, NDUFA10, PLEKHM2, PSMF1, ZKSCAN8, CAPN10, PPP3CA, SCRN1, UHRF2, RUSF1, CNNM1, IRF3, STXBP2, EHD1, DNTTIP1, RUSC1, ENPP1, PSMD11,
ZNF579, RDX, TBC1D14, PNKP, TPD52L2, MYH9, SAMD10, UTP4, CD4, SMAD5, AP1G1, TMBIM6, SLC9A1, TOB2, EXT1, PABIR2, ANKMY1, MIR3142HG, CLSTN3, HLA-A, NTAQ1, C19orf48P, TRAF3, MFSD2B, MNAT1,
VEGFA, NDUFS4, SLC24A1, PRP4K, CACNB1, LRP11, ELP5, CHMP4B, SCAF1, FAM20A, ZNF107, COL9A2, PER1, NMRK1, ARAF, TNFAIP8, EP400, CANT1, SMOC1, MAFG, STIM1, MIR17HG, HIVEP2, ARCN1, TOP1,
CHD3, SLC38A10, PHYKPL, ZXDB, RAD21, EHMT2, RNF2, CLTC, RPH3AL, HOXA3, STT3B, NAMPT, RALGPS1, ACSL4, TM9SF4, EFNA2, ABI1, STX18-AS1, REXO1, FMC1-LUC7L2, EDA2R, ZNF24, FOXA1, TCEA2, LMF1,
THADA, ZNF341, EEF1E1, PTPN12, NAP1L4, HDAC10, SLC2A4, PRPF38B, CD74, C14orf119, ENAH, SORBS3, F2, SLC35F6, PUM3, PUM2, CMSS1, SALL2, ARHGAP19, FARP2, DAZAP1, ATP6V1F, FURIN, CDC6, VCL,
SF1, KCNC3, SLC1A5, UBE4B, WDR26, TMEM59L, CNOT4, TCF7L2, LY6E, SPIDR, HOOK3, BCL2L2, LINC03009, USP22, RIC1, IGSF8, FBLN1, OGDH, KAT6A, PDCD6IP, PPM1H, APOBEC3C, MAP4K4, GCAT, PCDHGC3,
NEAT1, DAZAP2, NUP50, SLC67A1, BICRA, DTD1, THPO, DEAF1, NLGN2, GPS1, NCLN, C20orf204, TMEM243, CDC42EP2, FLOT2, ATP11A, CD7, HMGA2, ERP44, TBL1X, PRR13, EPB41L5, NACA, GRK2, TGIF2-RAB5IF,
HNRNPU, ZNF652, UBE2G2, RBM14, NR6A1, NLK, ZNF865, METTL25, DYM, DIAPH3, RCOR1, DNAJC16, TAF1, NRARP, CARD10, ANKHD1, CDC42EP1, YY1AP1, ZMYND8, TRIO, ERRFI1, H2AX, CSK, ZNF787, SH3GLB1,
MAP3K11, UBE2W, CRIP2, PHF3, ITGA2, RPS6KA4, SH3BGRL3, MAX, UBE2O, UBA6-DT, CHST13, MBD5, NGDN, GLS, GNG10, GPR21, SERF2, KRT18, GTF2H4, R3HDM2, PTP4A3, NR2F1-AS1, SESN2, RAB3GAP1, ZNF337,
RXRB, HMGCR, TMED10, RBM19, FABP5, GMPPA, CHPT1, TTC7A, ITPK1, DIP2C, ARPIN-AP3S2, ASGR1, HTD2, PRKY, EIF2AK1, PRMT2IP, IMMP2L, PTPRK, ASIC1, A2M, ZMIZ2, TARBP1, COASY, ITM2C, UBP1,
ELOVL1, DAAM1, SHPRH, RAE1, GASK1B-AS1, CAPN15, ERLIN2, FLOT1, SLC39A4, RTN4RL2, PFAS, ACTR2, POFUT3, NR2F6, FKBP4, KCTD17, ENDOV, TRPC4AP, MOCOS, SV2A, TAF4, GIGYF1, MRPL4, HS2ST1, FAM107B,
STIMATE-MUSTN1, BMPR1A, LPIN2, BICD1, KTN1, ZNF346, ZCCHC14, HELLS, MAFK, LUZP1, CA5A, USO1, DM1-AS, PHTF2, TEAD4, MRTFB, ZNF180, TEX261, EIF4G3, NOTCH2, RPRD2, ARVCF, SNU13, MGST3, RNF11,
AGL, DOT1L, ALDH4A1, SEPTIN8, UBE3A, INS-IGF2, NXN, KLHL14, SELENOW, KDM4B, AGPAT1, FKBP11, NRBP1, AXL, NSFL1C, C20orf96, CDK19, PEX11B, SLC47A1, CLPTM1L, FBXW11, COX6B1, RBM17, GPR108, SNRNP70,
CCT6A3P, ASPSCR1, KIF2A, LAMA5, ARHGEF10L, ERG28, NORAD, FBXO11, SPRED2, ARHGEF1, SEMA4G, CLDN2, SUV39H1, ABCA7, HS3ST3B1, NREP, ZNF605, SHISA5, SDR39U1, CMTM4, HIF1AN, STAU2, TMSB10, SLF2, PCDHGA12,
IQGAP2, OSER1, CCNT1, IGFBP4, EEA1, KANSL3, WDR20, FGFR3, ITIH3, PRRT2, CUTC, CDRT4, ARHGAP18, RNF103-CHMP3, CUX1, KHNYN, LRP8, RAB40B, ST3GAL1, GALK2, SIRT5, HIRA, NUP153, MYO18A, R3HDM4,
INF2, SFXN5, KCNAB3, EPB41L2, MYO9B, DYRK1B, ZBED6, CSF1, SESTD1, LDLR, C11orf68, CREBBP, PAFAH1B2, RILPL1, BCL9L, RSPRY1, PISD, PCMTD1, RABGEF1, ZNF664, DMTN, MAPK1IP1L, FOXP4, TMCC1, FCHO2,
USP54, SEC23IP, PPP4R3B, MGAT5, TTLL5, RER1, EIF5B, SLC39A11, POGZ, CAMTA1, WBP1, TTC6, SOX13, ENOSF1, MYO5B, GON4L, DRC8, HAPSTR1, SLC38A7, CARM1, EIF1AD, DIAPH2, JPT2, SCD, SHANK3,
POLR1A, EDA, EIF5A, ATP6V0A1, GGT7, CADM4, TRIB3, DOCK7, U2AF2, NPAS2, MAEA, IRAK4, E2F3, CNN2, JAG1, EIF1, SOCS5, PICALM, EIF4EBP2, ABCF2, SMURF2, SLC26A6, SLX4IP, VASP, LINC02289,
ZDHHC21, RTKN2, HNRNPH1, SLCO4A1, POLR2A, B4GALT5, RAB10, OGG1, ULK1, RRP1B, SERPINA7, TMT1B, MFAP3, EOLA2-DT, VCF1, STXBP6, RC3H1, PKLR, SETD5, SCLT1, NIPSNAP1, SNRPA, STK3, ZNF584-DT, MOSMO,
MST1, CNOT6L, HNRNPA3, MAN1A1, TRIM14, NCOR2, PPP3R1, NFIB, GPR107, PCGF3-AS1, FBXL14, DGCR8, DCTN2, PCGF3, KLHL21, MATR3, AKNA, ROBO1, UICLM, TPD52, PRRC2B, CNST, LPAR2, CHD6, AMMECR1,
GRAMD2B, ENSA, FAT1, RPS6KA3, FIP1L1, PUF60, NRBF2, COMMD10, LRP6, NSMCE2, WASF3, CENPA, BGN, OSBPL9, RSKR, INTS10, PLEKHB1, WDFY3, CELSR2, ZMAT2, ADGRL2, NCBP3, DHX33, KDM5C, WDHD1,
LRP4, ADH6, MALT1, CALR, FOXP4-AS1, S100A1, RAP1GAP, SEC31A, SSH1, GASK1B, AMDHD2, ING5, DGUOK, ZFP36L2, PKD1P6-NPIPP1, PATL1, PRTG, KIF1C, SLC25A21, TRAPPC12, ANXA2, KCMF1, ZNF407, KLHDC4, BTG2,
TULP4, MTHFD2, MICA, TMEM201, TMEM127, KLHL22, PARD3, TOMM6, SLC19A1, PLD2, PPP1R12C, CERS1, LYPLA2, ARFGEF1, LINC01341, CD99, SGTA, FAM199X, DYNLL2, PTK7, BOK, PSMC4, TXNDC12, FAM219A, TSNARE1,
ACACA, ATXN7L1, CD46, BMP1, PCDHGA2, ETV4, MEMO1, SRSF1, VAMP2, INTS11, VPS13A, CACUL1, ANKS1A, NCOA6, CDH2, CLOCK, CS, MOB4, IRAK1, MAGI2, ANO10, CDC14B, LRCH4, MYH10, GLG1,
MICAL1, SMARCD1, RANBP3, AOC3, NUDT21, SPATS2L, CREBRF, SEC31B, KIFC1, YIF1B, TFG, NOL4L, GLUD1, LAMB1, EPS8L2, AFMID, SOD2, SH3KBP1, ABL1, MYL6, SET, TTYH1, PCDHGC5, EVPL, NSL1,
ADCY6, ATP5IF1, CEACAM1, PAN3, PCDHGB5, DIS3L2, NCR3LG1, SMS, HS6ST1, GMDS, CYC1, NAF1, DHX34, EPN2, CASP2, LARP4B, GABARAP, CDC42SE2, PELP1, LCOR, ATXN2L, ATXN1, EDEM1, SEPTIN9, UBQLN2,
ANP32E, TRIM8, RIN1, CPSF6, PBXIP1, TRIM26, MAVS, ZSCAN2, ZNF276, VIL1, PIGO, STAT6, PRICKLE4, TBL1XR1, DHRS11, ETS2, TOMM40, COPS7B, LIMS2, TRIM66, NUBPL, CALM3, VGLL4, AMMECR1L, YLPM1,
CHLSN, NUDCD3, PPT2-EGFL8, FNBP1L, TPT1-AS1, IFFO1, PWWP3A, SUPT20H, CD63, GRB2, EHMT1, ADI1, CFAP43, POLR3E, NEMP2, G6PC3, SHANK2, MIR4435-2HG, MTMR4, PPWD1, NUFIP2, DDX39B, PHTF1, CCDC86, KAZN,
CNOT12, L3MBTL4, SLC9A8, JOSD1, OSGIN1, RNF187, IFRD2, MAPK8, NINL, NPEPL1, ACY1, MED27, C16orf95, CTBP1, VPS26C, RPTOR, ATP13A3, NDUFB7, SBNO2, XPO1, DNM2, GARS1, SLC44A5, SMAD7, AJUBA,
MCTP2, USB1, ZNF384, INSR, MALAT1, AGO1, G2E3, ZMYM3, MIER3, MECP2, MMADHC, ABCB4, CHMP3, INPPL1, R3HDM1, EPM2A, LINC01089, QPRT, ACTN1, VOPP1, ATP13A2, SH3YL1, CRYZL2P-SEC16B, FOXRED2, MDC1,
ATXN7L3, ADAR, DMXL2, ADNP, TCFL5, CAMK2N1, MIA2, SNX27, ATRX, PNKD, SLC25A44, ZCCHC4, SENP2, SEPTIN7, ESPN, NIT1, MAT1A, PLD3, ZNF609, LINC01234, NXF1, C22orf39, NKD1, PROSER3, TET1,
ANGEL1, MBP, UBAP2L, RSRC1, C19orf47, ZNF444, CCDC14, OBSL1, NPM1, SRGAP1, C2orf42, PLXNB1, LIN28B, LRP10, ZFAND2A, APBB2, PRKAR1B, LONP1, PARN, ARB2A, CDC123, SERPINA1, RHOBTB3, LRMDA, HNRNPA0,
AHCYL1, CSNK2A1, PRPF19, BCL2L1, TBC1D9, RFLNA, ECE1, VARS2, MGMT, ATP13A1, MCRIP1, MYPOP, IDH3A, OARD1, ALOX12P2, DVL3, RAD18, LARGE1, BCORL1, SETD4, MLXIP, ZC3H18, PPP1R9A, HPN, SLC25A39,
CNNM2, ABCC1, CAPZB, ABLIM1, SEMA4B, TADA3, POFUT2, BET1L, ZYX, ZNF598, ANKRD52, CHKB, PDE3B, CCDC40, TIA1, METTL22, USF2, SNTB1, PANX1, SAMD5, USP46, STAG2, CHID1, DPF2, AFDN,
ZBED3, MAP4K3, ZBTB17, NACC2, MPST, SUPT3H, GOLGA1, ZFPM1, ZNF496, DDA1, SLC7A5, RNGTT, KCTD10, ASMER1, SLC35E2B, PRKACA, NRSN2, URGCP, ANKRD11, CRACR2B, C6orf89, UBE2M, ARMH3, SPOPL-DT, ACSL3,
LIMS1, TERF2, PPME1, NPIPA1, PPP1R9B, UGGT1, CXXC1, DLK1, SPEN, REV1, NCOA3, TEX2, DENND1B, SRSF4, FOXN3, PRRC1, ARNT, SELENOF, DPAGT1, SLC39A5, SNX10, CXADR, PEAK1, AVEN, PTPRS,
ATF4, CRYZ, TBCD, DHRS3, DHCR7, TMEM138, SLC71A2, PPRC1, CDKAL1, CES2, CUL1, ZBTB34, HDAC8, C1orf226, DUSP16, OVCA2, BCL2L2-PABPN1, SYN3, ACAP3, ZNF133, CDK12, ANKRD17, EIF1B, MICAL3, ZGPAT,
EXOC2, TRAK1, OXR1, PYCR1, AKAP13, KPNA3, BPNT2, ZDHHC9, HTT, PIEZO2, MHENCR, MTCL2, FAM222B, VPS52, ERBB3, PTPRN2, C1GALT1, MPZ, TSPAN9, TASOR2, G6PD, TBX3, TCF12, ADNP2, PMF1,
POU4F1, LHFPL2, YAP1, VAC14, ARSB, EP300, SCAMP4, GM2A, ZC3H14, MTHFD1L, MFGE8, SETD1A, RRM1, SAMD4A, MAP1B, AKAP9, MUC20-OT1, CADM1, NR2F2, EIF4B, DPM2, GRK5, ARHGAP26, SFSWAP, L1CAM,
USP6NL, MMP24OS, SRSF5, MGA, CEMIP, TXLNA, E2F4, SLC25A25-AS1, VWCE, UBL5, PRRC2C, PIGS, PPP1R11, CAPRIN2, IL13RA1, IBTK, HOXA4, CAP2, FBXW2, TBC1D8, UBFD1, MKI67, SF3A2, HMGCS1, SESN1,
IPPK, TSPAN4, LINC01128, CNOT9, NEDD4L, SUPT4H1, CDKN1A, ADGRG1, CTNNB1, MPC1, TTC17, AP1S1, RBBP6, HIF1A, ANKRD18A, BCKDHB, TP53, ATF5, MTA3, UBE2F, LAS1L, VAT1, CPSF7, CHP1, LAMTOR1,
ELAVL1, LRRC41, CPLX2, PLEKHA7, MDM2, SLC66A1, BLCAP, CD151, RAD54L2, AGFG1, PRAG1, PTBP2, FOXP1, GSTM4, TMEM68, DNAJC24, RNF26, RNF111, ATXN1L, SLC25A10, SLC6A12, GPATCH8, ARHGEF11, ZNF746, KMT2C,
DPP9, MED26, PRKDC, WWP1, AKIRIN1, PHYHIPL, ZMYND11, ADGRA3, SORL1, TSLIG2, CAMSAP1, LINC00261, LMNA, CROCCP2, CHDH, HERC4, PHF14, PPP2R2D, TLK1, MAML2, KIAA1217, ASGR2, ARHGEF12, ATF7IP2, UBE2R2,
SNAPC4, MEIS2, SLC16A13, BCAN-AS2, MCPH1, SMYD3, PLPP3, KSR1, ARL8A, UBE2D3, KCNJ10, TRIM28, TRIP12, CYB5R3, H6PD, AGFG2, SDF2L1, CDS2, CAMSAP3, RANBP10, ATP2C1, ACSS3, JARID2, LRP1, GRINA,
SIRT1, SLC23A2, VWA8, TMEM164, GIPC2, FOSL1, SMAD4, ALG8, COPA, AFF4, PYGB, LSM12, DDR1, LRP5, TECR, PCDHGA5, SCARB1, COPS7A, PRCC, SLC27A1, ACVR2A, ZNF33A, TSKU, NECTIN2, SNX29,
PCDHGA3, CDC42BPA, ADAP1, SCMH1, N4BP1, SUZ12, IFITM3, DPYSL2, CHD7, CCDC12, FAM135A, MYRF, MAP2K7, SNTB2, FDPS, YBEY, AMBP, HLA-C, KHSRP, STXBP4, DMPK, FAM168A, IGF2R, CCDC142, GTF2F2,
EIPR1, DARS1, C19orf53, SSR1, F11R, NFATC2, SUMO1, CALM2, ASAP1, BCAR1, ATXN7, MADD, DUSP22, B9D1, ANPEP, OTUD5, APOA2, CCDC124, DENND4B, KHDRBS1, DOK6, RYK, TTC28, Y_RNA, TSPYL4,
STK24, DCAF5, AFF1, DOCK6, STK35, LBX2-AS1, THRB, PLXNB3, CYRIB, B4GALNT4, WDR59, RABIF, SEMA7A, MIR6751, PDXDC2P-NPIPB14P, ATP2A1, DSN1, PLAGL2, ZNF334, ORMDL3, NPSR1-AS1, SPINDOC, STARD13, KDM2A, MLLT10,
SENP3-EIF4A1, PLEKHG2, CHN1, PPP6R2, BCAS3, TMEM131, ECPAS, ACTR3B, PRRC2A, POU2AF1, GTPBP3, ENTPD2, ANO3, SLC3A2, RNF145, HECTD3, GPI, GSK3B, GNB5, EEF1E1-BLOC1S5, HNRNPH3, AMN, ZNF655, COPZ1, RCBTB1,
FBXO41, MIR34AHG, APEX2, GSE1, GALNT2, TNFSF4, CXCL16, SPHK2, PROSER1, SH3RF2, ZFP91-CNTF, NDUFV2, COBLL1, PARD3B, KPNA1, SHC1, CUL9, BRWD3, TEX264, RAMP2, NBEAL2, CMIP, PABPC1L, ZC3HC1, CCDC69,
SYNE2, SCAF4, FAM193B, TET3, RHBG, ANP32A, RSBN1L, ZNF561, PHLPP1, HIPK2, SSUH2, TRPV1, INO80, TAMM41, CHML, NDRG2, HDAC2, SPPL2B, VTN, STRAP, TATDN2, LINC01118, VEZF1, FTCD, FKBP8,
PSMA4, MARCKSL1, PHF8, ELL2, RNF216, ZIM2, WWOX, VAV2, SMTN, SACK1H, RAI14, TNRC6B, RHOT1, ENC1, KCNQ1OT1, FAM3B, WBP2, DHX35, NID1, PLCB1, TCERG1, NCOR1, MPZL1, GOSR2, IFITM2,
EPHX2, ACACB, OS9, SHKBP1, ENTPD6, HNRNPC, PABPC1, SERGEF, HISLA, NCK2, MOCS1, PHF20L1, NLGN4Y, SLC2A4RG, AMBRA1, KIF20B, PAXIP1, PSAP, ABI2, SGPL1, YEATS2, PRORP, SLC38A3, SERPINA3, UBR5,
MAP2K4, PAK4, RALGAPA1, PLEKHA6, ASH1L, NRP1, EXOC6B, ANTXR1, CD248, TRRAP, KMT5B, ARFRP1, KCNAB2, WDR43, CRACD, PPP6R1, GRN, PDXK, MORC3, FOSL2, CSNK1D, SLC29A4, PLTP, MIDN, NR2F1,
UTRN, ACD, CEPT1, PLLP, PCED1A, SUSD6, EVA1A-AS, PPAN-P2RY11, KLF10, STK10, GIT2, PHACTR4, RBM6, PRDX6-AS1, TEAD3, STX4, MAN2B1, MLEC, PIP5K1A, NMT2, SPRYD4, DAB2, C21orf58, HSD3B7, LINC00630,
PIDD1, TGFBR2, CDH20, MYO1C, CBFA2T2, NUP205, EXOC4, SENP3, ATXN7L2, RBM12B, SPAG16, FNBP1, ERI2, MFSD12, SMAD3-DT, WDR33, TRIM41, ARHGAP32, TGOLN2, ZKSCAN1, USP9Y, URGCP-MRPS24, WDR6, SYVN1, SSBP3,
ZNF362, ERO1A, CBX5, SIPA1L1, FUBP3, USP3, HDAC4, MSH6, KDELR1, GGCX, CCDC120, TRAPPC9, COPG2, BPTF, DNHD1, PPIA, DISC1, ABCF2-H2BK1, STIMATE, HNRNPDL, XIAP, PHLDA1, CUEDC1, S100A16, FEM1B,
DSG2, NBAS, PCNX1, MAZ, PLCXD1, CDK4, ZNRF1, HDAC5, MTM1, ADAMTSL5, GPBP1L1, GPAM, RUBCN, RIN3, MPRIP, PTBP3, BYSL, CPPED1, RBM10, TMEM165, DCLRE1C, MGRN1, ATP6V0D1, RRP1, CDC42BPB,
SCYL1, TEAD2, HGSNAT, CX3CL1, PPDPF, KMT2E, MACROH2A1, D2HGDH, CDK5RAP2, DDX5, UGCG, PRPF6, QSOX2, SDC4, FSCN1, ZHX3, MTSS1, PEPD, DCDC2, CDH16, MRPL3, SLC25A33, CTNND1, GALNT1, PARD6B,
CADPS2, SREBF2, TMEM278, RNF13, PKP3, CFI, PUS7, RBM47, CERK, SLC16A3, RHPN2, NDE1, SNX30, ZNF800, YTHDF2, CHRAC1, UGP2, RASAL2, TGFB1, LMBRD1, PCDHGB7, AKT1, MARK4, ABCD3, NIPBL,
GATAD2B, AXIN2, JMY, GNA12, SFN, PKN2, ERN1, FOXJ3, PYM1, DIAPH1, GDF1, AP2M1, ATF7-NPFF, CD2AP, SHTN1, RNF43, SLC71A1, CMBL, ZMPSTE24, CEP131, DLG3, LARP1, UVSSA, NEU1, TSPYL1,
CCNI, SNAP47, CGGBP1, MMD, GSK3A, BABAM2, DLG1, BCOR, GTF2IRD1, HDLBP, PPM1B, ZC3H3, ZHX2, UBE2V2, ACYP2, B4GALNT1, ATP1B1, HSPBAP1, NHERF1, MTG1, KIF16B, CAB39, HLA-B, KIF13B, APOC2,
ZNF3, SSBP1, BCL3, ZNF654, SRCIN1, HBS1L, ARF3, SYNJ2, DMXL1, SDCBP2-AS1, RNF130, PTPRF, CUL4B, CNTNAP1, ABCA1, DLEU1, LAPTM4B, LZTS3, KLHL17, SCYL2, SFPQ, YARS1, DZIP1, RNF123, GPR35,
SAMTOR, MTERF4, ETV5, B4GALT1, COL9A3, FBXL19, C5AR1, TRIM71, NOTUM, MERTK, KIAA1958, MED13L, NDST2, TMEM87A, DCXR, ANXA11, MREG, SPPL3, SLC6A8, CERS6, CNOT11, ASB3, FCGBP, PPARD, PLOD1,
SP3, SBF1, OAF, CROCCP3, TPCN2, DENND4C, CAMKK2, MICALL2, FHOD1, CABIN1, UNK, SMAP2, STARD10, TFRC, ZBTB7B, PIP4K2B, SREBF1, LINC01169, PRR36, AGAP1, RAC1, NSD3, NR1D1, LINC02937, MNT,
KLHL18, BBS9, PLEC, PAWR, HEXIM1, TNPO3, UBOX5, UBE2L3, SPTBN1, SNHG14, SVIL-AS1, SLC23A1, WNK1, TAPBP, NPRL3, PHKG2, PLAG1, INO80B-WBP1, PHF10, CDHR3, ATE1, CHST14, QKI, FBRSL1, CRCP,
PMF1-BGLAP, ABCD4, U2SURP, OSBPL10, BCAM, FTH1, ZCCHC3, KIAA1671, BRPF3, ADIPOR2, TMEM144, UBTD2, EFHC1, FN3K, ECH1, HLCS, SNX9, SRF, CKAP4, CISD3, MEGF8, GOLGA2, LIN7A, SOX12, VPS25,
LINC00852, PURA, ANKRD20A5P, WDTC1, HERC2, INTS4, ATP7B, DPY30, SMAD3, RNF220, MAP3K1, ABCA11P, RPS6KA1, USP24, MAPK7, SLC22A23, FOXM1, LINC00511, GDI2, PIP5K1C, CREM, HSD17B12, MGAT4A, STARD9, DYNC2I1,
SH3RF1, SOBP, CARHSP1, VPS72, PCBP4, FAAP20, LMO4, RAB27A, CLK2, SNRK, GPX3, PRDM2, CDC25B, CSNK2B, TRIM47, UBE2D2, XPR1, FARP1, ZNRF3, PARP12, TICAM1, TTI1, TBC1D4, PNPLA2, KPNB1,
PUS1, CERS5, MTSS2, CRTC1, EIF2B4, CDK16, CDYL, NFX1, TSNAX-DISC1, SCN1A, PPP2R1B, MAT2A, ABHD14B, NUS1, SKAP2, DSP, GATAD2A, MCF2L, NBPF3, TTC31, RAB1B, ARID1A, FYB2, PPP1R18, EPC1,
TMEM109, IL1R1, THAP8, CAPN1, P3H3, RNF41, PCBP1-AS1, ETNK1, UBAP1, B4GALT6, PRDX5, RAD23A, PSENEN, LSS, MBTPS2, NPEPPS, BIRC2, EXOSC3, PCDHGB4, ZNF644, MRPL37, METTL16, EFHD2, SNHG22, PPT2,
ATF6B, ARHGAP35, IGF2BP3, GLDC, HNRNPD, DBF4B, PI4KA, CWC27, DAPK1, ZNF318, DROSHA, TBC1D22A, SOX5, USP36, SCRIB, TTC39C, MARS1, ACSS1, PLEKHB2, TLNRD1, EIF3H, DHRS1, TRAF7, RASGRF2, CPSF1,
LRRC8D, RAD51B, TRAF4, SCAF8, CRLF1, TCEA3, RALY, SARDH, AKAP11, TFB2M, SH3GL1, FIS1, ACTN4, SPATA18, KLHL23, QTGAL, DCBLD1, PTPN23, ZFP30, SMARCA2, MRPL1, SLC39A1, HCG18, ANKRD1, HHEX,
DNAJC3, TVP23C-CDRT4, MINDY1, FAM234A, SBNO1, MATCAP1, TPP1, PDS5A, ADARB1, ARID3A, SLC2A9, MAP3K2, SPATA21, SRC, PHC3, RAPH1, RGS3, MOB1B, GNB1, ANO9, TDP1, LUC7L2, SENP6, TP53INP2, IREB2,
COL4A5, ASMTL-AS1, CDC42EP4, DIDO1, WDR4, MIX23, SPATA13, BRIP1, PKP4, SYNCRIP, MAGI1, C8orf44, VKORC1L1, PXN, SPTLC3, SNX5, RAB35, PEG13, TSPAN7, GDPD5, RICTOR, MMP15, CELSR3, TTC3, ZNF731P,
LGMN, CCNYL1, AOPEP, DNAJC25-GNG10, LRRC3, DYRK1A, MLLT3, RNF40, ASCC2, MSL2, KANK4, APOC1, FOXK2, MICU3, PLBD2, IPO4, HGD, ZNF44, PSMD3, TCF25, NUCB1, NPIPB14P, OTUB1, PTPRA, P2RY11,
SRSF6, IL32, ELOVL6, TMOD3, NCOA4, MBOAT7, PSMB1, PTBP1, SCAP, LINC01278, TM9SF1, SEC61A2, SMG6, CAMK1, SLC35F2, ARID4B, DENND1A, EIF6, DGKZ, UBAP2, CNDP2, DCBLD2, LINC00997, MRE11, NFAT5,
RAB3GAP2, PODXL2, ZNF516, STK39, XRCC5, RARRES2, EEF1D, ATAT1, SUGP2, DUS2, ELK3, PTPRM, PCNX3, EFR3A, PRMT1, FUT8, RAB5C, B3GNT2, MXD3, VLDLR, ZFAND3, NUP54, FHL3, ZC4H2, SLC38A5,
EPS8, CHCHD6, TCF3, ZC3H4, MBD3, UBE2F-SCLY, MIER2, CDK8, SWI5, C1orf159, SLC22A31, CAMTA2, NECTIN1, PHF21A, CDK17, TFCP2, ST3GAL4, RGL2, KANSL1, CFL1, GBF1, RPP14, ITFG1, SRRT, SRRM2,
CHD8, MAGI1-IT1, PPP2R3B, RFTN1, TBC1D22B, CYTH2, HSDL2, HLF, SUMF1, EIF4ENIF1, THUMPD3-AS1, LPCAT1, PLPPR1, MRPL32, ORAI1, HNRNPUL2-BSCL2, CLCN5, TAF11, CMC1, ATAD2B, P4HA1, FBXW7, GFPT1, RAB4B-EGLN2, WWC1,
CTIF, STK40, LINC01176, IDH3B, XRN2, SOCS7, EIF2AK3, PPP2R5C, PDIA5, DDX46, TMEM123, DIS3L, SH3BP4, SPRY4-AS1, ZNF316, CLDN15, PEG3, NEO1, CIC, FN1, UNC5CL, MSH2, C6orf62, RALGPS2, PPA1,
FER, ARHGAP17, SLC37A4, NPC2, USP11, EEIG1, UBE2N, LPP, MROH1, CYTH3, LMTK2, ZYG11B, TUFT1, RPRD1A, CSNK2A2, PUM1, C5orf24, DCUN1D3, GNAI2, OGA, RNASEK, PCDHGA6, WIZ, SATB2, GTPBP4,
GOLIM4, LCAT, NCOA2, DGAT2, INO80E, DOCK4, QTRT1, MACF1, DLG5, PLEKHA5, GET4, AKT2, TIMP1, UCP2, OSBPL7, RHOB, DECR1, FAM168B, FOXQ1, MAP3K15, ATP6V0B, MTUS1, SLC35A3, ZNF768, NACC1,
SH3PXD2A, AHCY, CCDC88A, CENPP, C8orf44-SGK3, KDM6B, NAB1, SIK3, STAU1, RASSF4, GLO1, MED29, TNKS, ZEB1, SLC20A1, LAMC1, KIFC3, NBEAL1, PPP1R37, GTF3C1
